microtubule
Candida parapsilosis CDC317, Gene Ontology annotations

Any of the long, generally straight, hollow tubes of internal diameter 12-15 nm and external diameter 24 nm found in a wide variety of eukaryotic cells; each consists (usually) of 13 protofilaments of polymeric tubulin, staggered in such a manner that the tubulin monomers are arranged in a helical pattern on the microtubular surface, and with the alpha/beta axes of the tubulin subunits parallel to the long axis of the tubule; exist in equilibrium with pool of tubulin monomers and can be rapidly assembled or disassembled in response to physiological stimuli; concerned with force generation, e.g. in the spindle.

Identifier: GO:0005874
Synonyms: microtubuli; microtubulus
Parent terms: is a polymeric cytoskeletal fiber; part of microtubule cytoskeleton
Child terms with annotated genes: spindle microtubule (7); cytoplasmic microtubule (3); microtubule end (2)
Aspect: cellular component
Evidence codes: IEA electronic annotation

Genes annotated directly (3):
- TUB1 (alpha-tubulin): located in, IEA
- TUB2 (beta-1 tubulin): located in, IEA
- TUB4 (gamma-tubulin): located in, IEA

Further genes annotated to more specific terms (6):
- CPAR2_201100 (uncharacterized protein)
- CST20 (mitogen-activated protein kinase kinase kinase kinase)
- KIP2 (Kip2p)
- MAD2 (spindle checkpoint protein)
- SPC19 (Spc19p)
- SPC34 (Spc34p)
